Disease: hyperekplexia 2
Species: Rattus norvegicus
Database: Rat Genome Database disease ontology annotations
Description: A hyperekplexia that has material basis in compound heterozygous or homozygous mutation in the GLRB gene on chromosome 4q32.
Identifier: DOID:0060697
Synonyms: GLRB-RELATED CONDITION; HKPX2
Parent terms: is a autosomal recessive disease; is a hyperekplexia
Evidence codes: ISO sequence orthology; ISS sequence or structural similarity

Genes annotated directly (1):
- Glrb (glycine receptor, beta): ISO from OMIM; ISO from ClinVar PMID:16199547; ISS from MouseDO
